# Human adenovirus 18 protease protein (gene: L3)

Organism: Homo sapiens
Source: Enrichr library Virus-Host PPI P-HIPSTer 2020
Set type: human proteins that interact, or are predicted to interact, with a virus or viral protein
Resource: http://phipster.org/

Genes (19):
- APP (amyloid beta precursor protein)
- ATM (ATM serine/threonine kinase)
- BRCA1 (BRCA1 DNA repair associated)
- ESR1 (estrogen receptor 1)
- GRB2 (growth factor receptor bound protein 2)
- PCK1 (phosphoenolpyruvate carboxykinase 1)
- SFN (stratifin)
- SRC (SRC proto-oncogene, non-receptor tyrosine kinase)
- STAT1 (signal transducer and activator of transcription 1)
- STAT3 (signal transducer and activator of transcription 3)
- SUMO2 (small ubiquitin like modifier 2)
- UBC (ubiquitin C)
- UBD (ubiquitin like modifier D)
- YWHAB (tyrosine 3-monooxygenase/tryptophan 5-monooxygenase activation protein beta)
- YWHAE (tyrosine 3-monooxygenase/tryptophan 5-monooxygenase activation protein epsilon)
- YWHAG (tyrosine 3-monooxygenase/tryptophan 5-monooxygenase activation protein gamma)
- YWHAH (tyrosine 3-monooxygenase/tryptophan 5-monooxygenase activation protein eta)
- YWHAQ (tyrosine 3-monooxygenase/tryptophan 5-monooxygenase activation protein theta)
- YWHAZ (tyrosine 3-monooxygenase/tryptophan 5-monooxygenase activation protein zeta)
